PHENAZINE
Homo sapiens, DSigDB

Evidence: approved drug, PubChem bioassay activity

Targets (4):
- CACNA1H (calcium voltage-gated channel subunit alpha1 H)
- NFE2L2 (NFE2 like bZIP transcription factor 2): Potency 20.5962 uM
- MAP3K3 (mitogen-activated protein kinase kinase kinase 3)
- MCL1 (MCL1 apoptosis regulator, BCL2 family member)
